Organism: Homo sapiens
Source: ChEA3 tissue library, breast
Content: genes co-expressed with the factor in samples of this tissue

Co-expressed genes (300):
PRELID3B, BOD1, TLK2, FTSJ3, NELFCD, DHX40, SKA2, ZFP1, COIL, GID8, SUMO3, NOL11, SPTSSB, LSM14B, HMGN1, RPL7A, RAB22A, MAP10, SLC25A24, APPBP2, PRC1, INTS2, NMD3, ZNF572, PSMD12,
YTHDF1, USP32, RTF2, B3GALNT1, TRIM37, RPS6KB1, NRAS, LMNB1, SMG8, SIKE1, MRGBP, LMBR1, RGS9BP, CSTF2, NRCAM, NANP, SCRN1, CSTF1, HEATR6, TACO1, NCAPG2, SMARCD2, AURKA, DPM1, MSL3B,
DSCAM, MASTL, ZDHHC20, SUPT16H, PPM1G, SAE1, ZBED8, DPY19L4, UTP18, POLE3, HAUS4, CLTC, RPL12, CBX1, CSE1L, CSDE1, BRIP1, DCAF7, WDHD1, TPD52L2, PRMT6, PSMD6, NUDCD1, BCAS2, SFXN1,
MB21D2, CCDC47, DNAAF2, TRIQK, SIX4, UNG, THOC7, XRN2, ZNF627, GLE1, SOCS4, RPS7, ASB7, TDP1, TMPO, TAF11, WDR5, ISOC1, RAD54B, PRPF6, RPS10, EIF2S1, EIF3E, CENPI, PPP1R3D,
SETD3, CDC23, PRR11, BUB3, TDRKH, ASF1B, CENPN, MSH2, RPE, PLK4, MRPL9, MED13, PPM1D, ALKBH1, GNA13, TUBD1, AP1S1, MREG, ACBD5, RHOBTB3, TAF7, SET, CCT4, ADAMTS19, RAD23B,
E2F6, TMX1, RPL30, DCLRE1B, ZNF217, CHCHD3, MCM2, RBAK, NIF3L1, KAT14, NCOA3, PPP1R15B, HMGN2, ZNF887P, FANCI, PFDN4, PSMD10, MRPL10, DHX40P1, RPLP0, SRSF1, TAF1B, LRR1, PSMA7, EPB41L5,
MSH6, MTMR4, PRPF4, TIGD7, DEPDC1B, XPO1, CABLES2, GLO1, MNAT1, NUCKS1, CEP15, VBP1, AGGF1, FAM217B, EIF4B, CERS2, SYT10, CAMSAP1, RFWD3, HENMT1, RPL39, BCAS3, RP11-382A20.3, RACGAP1, CCT7,
TIMCC, NME2, DDX6, PDCD2, PARS2, ANKRD18EP, EEF1A2, GZF1, STYX, SMIM15, AP4E1, NECAB1, RAE1, KIF22, RPL15, ATF1, RPS18, SLC9A2, FBXW11, RPL10A, KRT18, XRCC5, TRMT2B, MTFR1, AMZ2,
AZIN1, CENPO, CPSF3, TOP2B, RPS17, KIF23, ZBTB9, PSPC1, H3-3B, VHL, HMGB3, TMEM52, ADGRG6, VAPB, PPIL1, E2F8, SEPHS1, VANGL1, PARG, DDX43, C3orf38, EEIG2, UTP14A, ERH, PPP6R3,
SNX4, VTI1B, DCAF13, TMED8, DBF4, ASNSD1, ZNF12, NRBP1, RAD17, ZNF322, PRIM1, LRPPRC, PDIK1L, CAND1, HLTF, PRKAR1A, SPOPL, SLC25A15, RP11-27I1.4, DLGAP5, CDC25C, DNA2, HNRNPC, RP11-73M18.2, RAN,
DHX9, SACK1B, NCBP1, ARHGAP12, FAM220A, UBE4A, NCAPH, BUB1, OTUD6B, TFAM, THAP10, EIF5, CCT5, GSKIP, RPL32, ERCC6L, GRB2, PDE8A, RCC1, MAIP1, RNF139, SYTL5, PRMT5, PI4K2B, FAM199X,
VSIG10, NBN, RPS21, BLM, EPHA7, VRK1, TAF9B, RBMX2, ENOPH1, KLHL12, MCM6, BZW1, LSM11, ZBTB33, EIF4A1, ORC5, ZNF367, KPNA2, PSMC2, CCNB1, ZNF510, PXMP2, FKBPL, KPNB1, PSMD4

Transcription factor: TCFL5 (transcription factor like 5)
